Set: hsa-miR-708-5p
Species: Homo sapiens
Database: Harmonizome dataset MiRTarBase microRNA Targets
Link: http://mirtarbase.mbc.nctu.edu.tw/php/detail.php?mirtid=MIRT006473
Set type: microRNA
Association: target gene-microRNA associations from low-throughput or high-throughput microRNA targeting studies
Measurement: association by data aggregation

Genes (19):
- CD44 (CD44 molecule (IN blood group))
- CPSF3 (cleavage and polyadenylation specific factor 3)
- SMG5 (SMG5 nonsense mediated mRNA decay factor)
- VPS29 (VPS29 retromer complex component)
- TUBB (tubulin beta class I)
- RANBP2 (RAN binding protein 2)
- RNF41 (ring finger protein 41)
- TOP2A (DNA topoisomerase II alpha)
- MARCKSL1 (MARCKS like 1)
- TMEM88 (transmembrane protein 88)
- C14orf93 (chromosome 14 open reading frame 93)
- NRCAM (neuronal cell adhesion molecule)
- MT-CO1 (mitochondrially encoded cytochrome c oxidase I)
- SEC14L1 (SEC14 like lipid binding 1)
- AKT2 (AKT serine/threonine kinase 2)
- KMT2C (lysine methyltransferase 2C)
- YKT6 (YKT6 vesicular SNARE protein)
- SMAP2 (small ArfGAP2)
- CIBAR1 (CBY1 interacting BAR domain containing 1)
